PMC9811638-Supplementary Data7.xlsx-AA Low Vs High DFS-Table SVI Differentially Mutated Genes In Patients Grouped By High Or Low DFS Median Split TEAD1
Homo sapiens, Enrichr library Rummagene transcription factors

Study: PMC9811638
Set type: gene sets mined from supplementary tables of open-access papers
Resource: https://rummagene.com/

Genes (29):
ARID1B, BMP2K, CDC27, DNAH10, EPHB6, F5, G6PD, GPRC6A, HTT, HYDIN, KMT5A, MEF2A, MTHFR, MUC16, MUC3A, MUC3B, NOTCH4, OR4Q3, PABPC1, PABPC3, PRSS1, PRSS2, PRSS3, PRSS3P2, RAI1,
SIMC1, TG, TMIE, TSC22D1
